MHC class Ib receptor activity
Sus scrofa, Gene Ontology annotations

Combining with an MHC class Ib protein complex and transmitting the signal from one side of the membrane to the other to initiate a change in cell activity. Class Ib here refers to non-classical class I molecules, such as those of the CD1 or HLA-E gene families.

Identifier: GO:0032394
Parent terms: is a transmembrane signaling receptor activity; is a immune receptor activity
Child terms with annotated genes: inhibitory MHC class Ib receptor activity (1)
Aspect: molecular function
Evidence codes: IEA electronic annotation

Genes annotated directly (1):
- KLRK1 (killer cell lectin like receptor K1): enables, IEA

Further genes annotated to more specific terms (1):
- KLRD1 (killer cell lectin like receptor D1)
